MYO15B (Homo sapiens): relations recorded in curated interaction databases

MYO15B interacts with ABI2 (BioGRID) [PMID 32296183]; ADAMTSL4 (BioGRID) [PMID 32296183]; BEND7 (BioGRID) [PMID 21516116]; C7orf57 (BioGRID) [PMID 32296183]; CARD9 (BioGRID) [PMID 32296183]; CCNC (BioGRID) [PMID 32296183]; CDC5L (IntAct/BioGRID) [PMID 20467437]; CEP57L1 (IntAct/BioGRID) [PMID 25416956]; CFAP68 (BioGRID) [PMID 32296183]; COIL (BioGRID) [PMID 32296183]; CRX (BioGRID) [PMID 32296183]; DNAJA3 (IntAct/BioGRID) [PMID 25416956]; DUSP21 (BioGRID) [PMID 32296183]; ERAS (BioGRID) [PMID 32296183]; FAM9B (IntAct/BioGRID) [PMID 25416956]; FHL2 (BioGRID) [PMID 32296183]; FSBP (IntAct/BioGRID) [PMID 16189514, 25416956]; GAB2 (BioGRID) [PMID 32296183]; GADD45GIP1 (BioGRID) [PMID 32296183]; GFAP (BioGRID) [PMID 16189514]; GINS3 (BioGRID) [PMID 32296183]; GPRASP3 (BioGRID) [PMID 32296183]; H1-0 (IntAct/BioGRID) [PMID 30021884]; HDAC6 (BioGRID) [PMID 35676659]; HOXA1 (BioGRID) [PMID 32296183].
MYO15B interacts with IHO1 (IntAct/BioGRID) [PMID 25416956, 32296183]; IKZF3 (BioGRID) [PMID 32296183]; KATNBL1 (BioGRID) [PMID 32296183]; KCNJ6 (BioGRID) [PMID 32296183]; KIAA0408 (BioGRID) [PMID 32296183]; KIF24 (BioGRID) [PMID 32296183]; KIFC3 (BioGRID) [PMID 32296183]; KLF4 (BioGRID) [PMID 32296183]; KLHL12 (BioGRID) [PMID 32296183]; KRT13 (BioGRID) [PMID 32296183]; KRT34 (BioGRID) [PMID 32296183]; KRT35 (BioGRID) [PMID 32296183]; KRT75 (BioGRID) [PMID 32296183]; LIMS1 (BioGRID) [PMID 32296183]; MTUS2 (BioGRID) [PMID 32296183]; MYOZ3 (BioGRID) [PMID 32296183]; NADSYN1 (IntAct/BioGRID) [PMID 16189514, 25416956, 32296183]; NBPF19 (BioGRID) [PMID 32296183]; NDUFA12 (BioGRID) [PMID 32296183]; NECAB2 (BioGRID) [PMID 32296183]; NEDD1 (BioGRID) [PMID 23443559]; NEDD4 (BioGRID) [PMID 32296183]; NEFL (BioGRID) [PMID 32296183]; NHSL2 (BioGRID) [PMID 32296183]; NKAPD1 (BioGRID) [PMID 32296183].
MYO15B interacts with NOTCH2NLA (BioGRID) [PMID 32296183]; NR1D2 (BioGRID) [PMID 32296183]; NUP62 (IntAct/BioGRID) [PMID 25416956, 32296183]; PAK5 (BioGRID) [PMID 32296183]; PKNOX2 (BioGRID) [PMID 32296183]; PLEKHA3 (BioGRID) [PMID 32296183]; PNMA1 (BioGRID) [PMID 32296183]; PNMA5 (IntAct/BioGRID) [PMID 25416956]; POU6F2 (BioGRID) [PMID 32296183]; PPM1K (BioGRID) [PMID 32296183]; PRKAR1B (BioGRID) [PMID 32296183]; RAD54B (BioGRID) [PMID 16189514, 25416956]; RBM11 (BioGRID) [PMID 32296183]; RCN1 (BioGRID) [PMID 32296183]; RCN3 (BioGRID) [PMID 32296183]; REL (BioGRID) [PMID 32296183]; RNF123 (BioGRID) [PMID 29676528]; RPH3AL (BioGRID) [PMID 32296183]; RUNDC3A (IntAct/BioGRID) [PMID 25416956]; SAXO4 (BioGRID) [PMID 32296183]; SLA (BioGRID) [PMID 32296183]; SNW1 (IntAct/BioGRID) [PMID 20467437]; SORBS3 (BioGRID) [PMID 32296183]; SPATC1L (BioGRID) [PMID 32296183]; SPRED2 (BioGRID) [PMID 32296183].
MYO15B interacts with SSBP4 (BioGRID) [PMID 32296183]; TCF12 (BioGRID) [PMID 32296183]; TCF4 (BioGRID) [PMID 32296183]; TEX13A (BioGRID) [PMID 32296183]; TFIP11 (BioGRID) [PMID 32296183]; TLE5 (IntAct/BioGRID) [PMID 25416956]; TPRN (BioGRID) [PMID 32296183]; TRAF2 (BioGRID) [PMID 32296183]; TRIM14 (BioGRID) [PMID 32296183]; TRIM27 (BioGRID) [PMID 32296183]; TRIM29 (BioGRID) [PMID 16189514]; TRIM54 (BioGRID) [PMID 32296183]; TSC22D4 (BioGRID) [PMID 32296183]; UBQLN2 (BioGRID) [PMID 32296183]; VGLL3 (BioGRID) [PMID 32296183]; ZBED1 (BioGRID) [PMID 32296183]; ZBTB10 (BioGRID) [PMID 32296183]; ZBTB3 (BioGRID) [PMID 32296183]; ZBTB32 (BioGRID) [PMID 32296183]; ZBTB8A (BioGRID) [PMID 16189514, 32296183]; ZCCHC14 (BioGRID) [PMID 32296183]; ZMAT1 (BioGRID) [PMID 32296183]; ZNF114 (BioGRID) [PMID 32296183]; ZNF438 (BioGRID) [PMID 32296183]; ZNF774 (BioGRID) [PMID 32296183].
MYO15B interacts with ZNF837 (BioGRID) [PMID 32296183]; ZNRD2 (BioGRID) [PMID 16189514].